# DG(16:0/0:0/22:5n3)

Organism: Homo sapiens
Source: Harmonizome dataset HMDB Metabolites of Enzymes
Set type: metabolite
Association: protein-metabolite associations by manual literature curation
Measurement: association by literature curation

Genes (108):
AGK, AKAP13, ARAF, ARHGAP29, ARHGAP45, ARHGEF2, ARHGEF28, AWAT1, AWAT2, BRAF, CDC42BPA, CDC42BPB, CDC42BPG, CDIPT, CDS1, CDS2, CEL, CHPT1, CIT, DAGLA, DAGLB, DEF8, DGAT1, DGAT2, DGAT2L6,
DGKA, DGKB, DGKD, DGKE, DGKG, DGKH, DGKI, DGKK, DGKQ, GAL3ST1, GMIP, KSR1, KSR2, LIPC, LIPE, LIPF, LIPG, LPL, MOGAT1, MOGAT2, MOGAT3, MYO9B, PCYT1A, PGS1, PITPNM1,
PLCB1, PLCB2, PLCB3, PLCB4, PLCD1, PLCD3, PLCD4, PLCE1, PLCG1, PLCG2, PLCH1, PLCH2, PLCZ1, PLEKHM1, PLEKHM3, PLPP1, PLPP2, PLPP3, PNLIP, PNLIPRP1, PNLIPRP2, PNLIPRP3, PNPLA2, PNPLA3, PNPLA4,
PRKCA, PRKCB, PRKCD, PRKCE, PRKCG, PRKCH, PRKCI, PRKCQ, PRKCZ, PRKD1, PRKD2, PRKD3, RAF1, RAPGEF2, RASGRP1, RASGRP2, RASGRP4, RASSF1, ROCK1, ROCK2, SGMS1, SGMS2, SLC27A1, STAC3, TNS2,
TRPC3, TRPC6, TRPC7, UNC13A, UNC13B, UNC13C, VAV2, VAV3

Link: http://www.hmdb.ca/metabolites/HMDB56034
